# ibutilide pharmacodynamics pathway

Organism: Homo sapiens
Source: Rat Genome Database Pathway Ontology annotations
Evidence codes: EXP inferred from experiment

The pathway of ibutilide-target interaction and of the biochemical or physiological responses to drug. The drug is an antiarrhythmic agent. Genetic variations can cause differences in the response of the organism to the drug.

Genes annotated directly: EXP from SMPDB (60):
ABCC8 ABCC9 ADRB1 AGTR1 ALG10B ATP1A1 ATP1A2 ATP1A3 ATP1A4 ATP1B1 ATP1B2 ATP1B3 ATP1B4 ATP2A2 CACNA1C CACNA1G CACNA1H CACNA2D2 CACNB1 CALM1 CHRM2 DLG1 FXYD2 HCN4 ITPR1
KCNA5 KCND3 KCNE1 KCNE2 KCNH2 KCNIP2 KCNJ11 KCNJ2 KCNJ3 KCNJ4 KCNJ5 KCNJ8 KCNK1 KCNQ1 MYLK PLCB1 PLN PRKACA PRKAR1A RYR2 SCN5A SLC8A1 SNTA1 SNTB1 SNTB2
TNNC1 TNNC2 TNNI1 TNNI2 TNNI3 TNNT1 TNNT2 TNNT3 TPM1 TPM2

Identifier: PW:0001990
Parent terms: is a ibutilide drug pathway
